CAAX-box protein maturation
Drosophila melanogaster, Gene Ontology annotations

A series of specific posttranslational modifications to the CAAX box region of CAAX box proteins. CAAX box proteins are eukaryotic proteins that contain a CAAX motif where the C is a cysteine, the two A residues are aliphatic amino acids and the X can be one of several amino acids. The CAAX-box proteins undergo three sequential, enzymatic, post-translational modifications essential to their targeting: First, the proteins are prenylated by one of two prenyltransferases called farnesyltransferase and geranylgeranyltransferase-I. Prenylation results in the covalent attachment of either farnesyl or geranylgeranyl isoprenoid groups to the cysteine in the CAAX box motif. Prenylation is followed by proteolytic removal of the last three amino acids of the protein (AAX). Finally, the newly exposed carboxylate group of the isoprenylcysteine is methylated by an ER-associated prenyl-dependent carboxylmethyltransferase.

Identifier: GO:0080120
Parent terms: is a protein maturation
Child terms with annotated genes: CAAX-box protein processing (5)
Aspect: biological process
Evidence codes: IEA electronic annotation

Genes annotated directly (1):
- Sras (severas): involved in, IEA

Further genes annotated to more specific terms (4):
CG7573 ste24a ste24b ste24c
